Organism: Homo sapiens
Source: Enrichr library Azimuth 2023
Set type: marker genes of a cell type
Resource: https://azimuth.hubmapconsortium.org/

Genes (9):
CD7, CMC1, FGFBP2, GZMB, KLRD1, KLRF1, NKG7, PRF1, SPON2

Gene list: Liver-L2-NK
